decreased circulating gastrin level
Mus musculus, Mouse Genome Informatics, Mammalian Phenotype annotations of single-gene genotypes

reduced concentration in the blood of polypeptide hormones secreted by the pyloric-antral mucous lining of the stomach that induces the secretion of gastric juice by the parietal cells of the gastric glands; they also occur in the central nervous system where they are presumed to be neurotransmitters

Identifier: MP:0004732
Synonyms: hypogastrinaemia; hypogastrinemia; reduced circulating gastrin level
Parent terms: is a abnormal circulating gastrin level; is a decreased circulating hormone level

Genes whose perturbation gives this phenotype (2):
- Cpe (carboxypeptidase E): Cpe<fat>/Cpe<fat> PMID:9893169
- Nkx6-3 (NK6 homeobox 3): Nkx6-3<tm1Shiv>/Nkx6-3<tm1Shiv> PMID:18347062
